adenosine triphosphate
Rattus norvegicus, DrugCentral

Targets (6):
- Ak2 (adenylate kinase 2): pKi 4.05; kinase
- P2rx2 (purinergic receptor P2X 2): agonist; pEC50 5.85; unclassified
- P2rx4 (purinergic receptor P2X 4): agonist; pEC50 5.3; unclassified
- P2rx5 (purinergic receptor P2X 5): agonist; pEC50 6; unclassified
- P2rx6 (purinergic receptor P2X 6): agonist; pEC50 6; unclassified
- P2ry4 (pyrimidinergic receptor P2Y4): agonist; pEC50 6.3; gpcr
